pha-4 (Defective pharyngeal development protein 4)
Caenorhabditis elegans, TransmiR v3, ChIP-seq

Level 1: binding at a predicted promoter (80):
cel-lin-4 cel-mir-1 cel-mir-1018 cel-mir-124 cel-mir-1824 cel-mir-1828 cel-mir-1829a cel-mir-1829b cel-mir-1829c cel-mir-1830 cel-mir-1832a cel-mir-1832b cel-mir-2 cel-mir-2216 cel-mir-2220 cel-mir-2221 cel-mir-230 cel-mir-239a cel-mir-243 cel-mir-246 cel-mir-249 cel-mir-254 cel-mir-269 cel-mir-2953 cel-mir-35
cel-mir-354 cel-mir-356a cel-mir-36 cel-mir-37 cel-mir-38 cel-mir-39 cel-mir-40 cel-mir-41 cel-mir-46 cel-mir-47 cel-mir-4805 cel-mir-4807 cel-mir-4808 cel-mir-4809 cel-mir-4810a cel-mir-4810b cel-mir-4812 cel-mir-4813 cel-mir-4814 cel-mir-4815 cel-mir-4920 cel-mir-4921 cel-mir-4923a cel-mir-4923b cel-mir-4924
cel-mir-4925 cel-mir-4927 cel-mir-4929 cel-mir-4935 cel-mir-4938 cel-mir-50 cel-mir-51 cel-mir-52 cel-mir-53 cel-mir-5549 cel-mir-5550 cel-mir-5595 cel-mir-57 cel-mir-60 cel-mir-63 cel-mir-71 cel-mir-75 cel-mir-79 cel-mir-790 cel-mir-799 cel-mir-800 cel-mir-8186-1 cel-mir-8192 cel-mir-8194 cel-mir-82
cel-mir-8205 cel-mir-8206 cel-mir-8211 cel-mir-84 cel-mir-86

Level 2: binding at a promoter supported by high-throughput data (15):
cel-let-7, cel-mir-2215, cel-mir-229, cel-mir-232, cel-mir-392, cel-mir-54, cel-mir-55, cel-mir-5551, cel-mir-56, cel-mir-64, cel-mir-65, cel-mir-66, cel-mir-73, cel-mir-74, cel-mir-8186-2
